# 20124481-Table2

Organism: Homo sapiens
Source: Harmonizome dataset GeneSigDB Published Gene Signatures
Set type: PubMedID
Association: gene-PubMedID associations by PubMedID of publication reporting gene signature
Measurement: association by data aggregation

Genes (30):
ARPC4, C9orf78, CALU, CDC20B, CHD2, DAPK3, DFFA, FAM131C, HOXA1, LCP2, MKNK1, MPP7, NHERF1, OARD1, OGFOD1, PABIR1, PDCD4, POLR3D, SCEL, SERBP1, SH3RF2, SLC7A6OS, SPZ1, SRPK2, SSBP3,
UCHL3, UQCRH, USE1, WWP2, ZFYVE19

Study: PMID:20124481
Link: http://genesigdb.org/genesigdb/signaturedetail.jsp?signatureId=20124481-Table2
